PD093287
Homo sapiens, Probes & Drugs

Targets (14):
- GRIN1 (glutamate ionotropic receptor NMDA type subunit 1): biochemical pActivity 5.3
- GRIN2A (glutamate ionotropic receptor NMDA type subunit 2A): biochemical pActivity 5.3
- GRIN2B (glutamate ionotropic receptor NMDA type subunit 2B): biochemical pActivity 5.3
- GRIN2C (glutamate ionotropic receptor NMDA type subunit 2C): biochemical pActivity 5.3
- GRIN2D (glutamate ionotropic receptor NMDA type subunit 2D): biochemical pActivity 5.3
- GRIN3A (glutamate ionotropic receptor NMDA type subunit 3A): biochemical pActivity 5.3
- GRIN3B (glutamate ionotropic receptor NMDA type subunit 3B): biochemical pActivity 5.3
- KCNH2 (potassium voltage-gated channel subfamily H member 2): biochemical pActivity 5.26
- OPRD1 (opioid receptor delta 1): cellular pActivity 8.87
- OPRK1 (opioid receptor kappa 1): cellular pActivity 8.04
- OPRM1 (opioid receptor mu 1): cellular pActivity 9.38
- ROCK1 (Rho associated coiled-coil containing protein kinase 1): biochemical pActivity 5.43
- SLC6A2 (solute carrier family 6 member 2): biochemical pActivity 5.82
- SLC6A3 (solute carrier family 6 member 3): biochemical pActivity 5.52
